Gene set: FES
Species: Homo sapiens
Database: Harmonizome dataset Kinase Library Tyrosine Kinome Atlas
Description: FES proto-oncogene, tyrosine kinase. This gene encodes the human cellular counterpart of a feline sarcoma retrovirus protein with transforming capabilities. The gene product has tyrosine-specific protein kinase activity and that activity is required for maintenance of cellular transformation. Its chromosomal location has linked it to a specific translocation event identified in patients with acute promyelocytic leukemia but it is also involved in normal hematopoiesis as well as growth factor and cytokine receptor signaling. Alternative splicing results in multiple variants encoding different isoforms.[provided by RefSeq, Jan 2009] (NCBI Entrez Gene Database, 2242)
Set type: kinase
Association: substrate-kinase associations from high-thorughput and low-thoroughput phosphoproteomics data
Measurement: protein expression by mass spectrometry

Genes (100):
- LSM14B (LSM family member 14B)
- RABGAP1L (RAB GTPase activating protein 1 like)
- CYP19A1 (cytochrome P450 family 19 subfamily A member 1)
- PTPRH (protein tyrosine phosphatase receptor type H)
- PTPRB (protein tyrosine phosphatase receptor type B)
- PDCD4 (programmed cell death 4)
- DAPP1 (dual adaptor of phosphotyrosine and 3-phosphoinositides 1)
- TWF1 (twinfilin actin binding protein 1)
- ZCCHC3 (zinc finger CCHC-type containing 3)
- LY6G6F (lymphocyte antigen 6 family member G6F)
- DPH6 (diphthamine biosynthesis 6)
- PLCL2 (phospholipase C like 2)
- TEX2 (testis expressed 2)
- KMT5A (lysine methyltransferase 5A)
- SNRNP200 (small nuclear ribonucleoprotein U5 subunit 200)
- UBE2E2 (ubiquitin conjugating enzyme E2 E2)
- UBE2E1 (ubiquitin conjugating enzyme E2 E1)
- UBE2E3 (ubiquitin conjugating enzyme E2 E3)
- CPLANE1 (ciliogenesis and planar polarity effector complex subunit 1)
- GTF2E1 (general transcription factor IIE subunit 1)
- SIPA1L1 (signal induced proliferation associated 1 like 1)
- NYAP2 (neuronal tyrosine-phosphorylated phosphoinositide-3-kinase adaptor 2)
- STING1 (stimulator of interferon response cGAMP interactor 1)
- CHD2 (chromodomain helicase DNA binding protein 2)
- VPS35 (VPS35 retromer complex component)
- EEIG1 (estrogen-induced osteoclastogenesis regulator 1)
- FAF2 (Fas associated factor family member 2)
- ELP3 (elongator acetyltransferase complex subunit 3)
- FHOD1 (formin homology 2 domain containing 1)
- FBXO9 (F-box protein 9)
- MTO1 (mitochondrial tRNA translation optimization 1)
- ARAP3 (ArfGAP with RhoGAP domain, ankyrin repeat and PH domain 3)
- ZNF512 (zinc finger protein 512)
- R3HCC1L (R3H domain and coiled-coil containing 1 like)
- JAML (junction adhesion molecule like)
- MAGI1 (membrane associated guanylate kinase, WW and PDZ domain containing 1)
- LILRB1 (leukocyte immunoglobulin like receptor B1)
- CMKLR1 (chemerin chemokine-like receptor 1)
- ARHGEF15 (Rho guanine nucleotide exchange factor 15)
- ARRDC3 (arrestin domain containing 3)
- TWF2 (twinfilin actin binding protein 2)
- MCEMP1 (mast cell expressed membrane protein 1)
- FPR2 (formyl peptide receptor 2)
- ENO2 (enolase 2)
- VPS28 (VPS28 subunit of ESCRT-I)
- FAM168A (family with sequence similarity 168 member A)
- ITPR1 (inositol 1,4,5-trisphosphate receptor type 1)
- GSDMD (gasdermin D)
- RIC1 (RIC1 partner of RAB6A GEF complex)
- FCRL4 (Fc receptor like 4)
- PARVG (parvin gamma)
- TRAPPC9 (trafficking protein particle complex subunit 9)
- FYB2 (FYN binding protein 2)
- CNOT9 (CCR4-NOT transcription complex subunit 9)
- RALY (RALY heterogeneous nuclear ribonucleoprotein)
- FDFT1 (farnesyl-diphosphate farnesyltransferase 1)
- CNBD2 (cyclic nucleotide binding domain containing 2)
- GREB1 (growth regulating estrogen receptor binding 1)
- CD244 (CD244 molecule)
- NUDT5 (nudix hydrolase 5)
- RPS10 (ribosomal protein S10)
- RPS10-NUDT3 (RPS10-NUDT3 readthrough)
- CFAP97 (cilia and flagella associated protein 97)
- TERB1 (telomere repeat binding bouquet formation protein 1)
- PRMT3 (protein arginine methyltransferase 3)
- CORO1A (coronin 1A)
- KLC3 (kinesin light chain 3)
- F5 (coagulation factor V)
- FCRL6 (Fc receptor like 6)
- ZC3HAV1L (ZC3HAV1 like)
- GCHFR (GTP cyclohydrolase I feedback regulator)
- RPS6KB2 (ribosomal protein S6 kinase B2)
- PUDP (pseudouridine 5'-phosphatase)
- RGS19 (regulator of G protein signaling 19)
- MCRIP1 (MAPK regulated corepressor interacting protein 1)
- MFAP3L (microfibril associated protein 3 like)
- MS4A2 (membrane spanning 4-domains A2)
- IKZF3 (IKAROS family zinc finger 3)
- STK38 (serine/threonine kinase 38)
- BDKRB2 (bradykinin receptor B2)
- CAPN2 (calpain 2)
- RIOK1 (RIO kinase 1)
- NDUFB5 (NADH:ubiquinone oxidoreductase subunit B5)
- YEATS2 (YEATS domain containing 2)
- PRAM1 (PML-RARA regulated adaptor molecule 1)
- PPBP (pro-platelet basic protein)
- FCRL3 (Fc receptor like 3)
- CLMP (CXADR like cell adhesion molecule)
- MPIG6B (megakaryocyte and platelet inhibitory receptor G6b)
- PILRA (paired immunoglobin like type 2 receptor alpha)
- CKAP4 (cytoskeleton associated protein 4)
- PTPRJ (protein tyrosine phosphatase receptor type J)
- PRPS1 (phosphoribosyl pyrophosphate synthetase 1)
- LANCL1 (LanC like glutathione S-transferase 1)
- DOK3 (docking protein 3)
- EEIG2 (EEIG family member 2)
- C9orf78 (chromosome 9 open reading frame 78)
- CZIB (CXXC motif containing zinc binding protein)
- COG3 (component of oligomeric golgi complex 3)
- CKS1B (CDC28 protein kinase regulatory subunit 1B)
